# CTD-2275D24.4

Organism: Homo sapiens
Source: miEAA, NPInter mature

microRNAs (1):
hsa-miR-106a-3p
